Organism: Mus musculus
Source: CellMarker 2.0
Tissue: Lung
Condition: normal

Marker genes (2):
- Itgae (integrin alpha E, epithelial-associated): reported as CD103; experiment (PMID 22811544)
- CD8: experiment (PMID 22811544)

Cell type: Airway dendritic cell, Lung
Cell Ontology: CL:0000451
Papers: CD8 marks a subpopulation of lung-derived dendritic cells with differential responsiveness to viral infection and toll-like receptor stimulation. Journal of virology 2012 (PMID 22811544)
